Organism: Homo sapiens
Source: Orphanet rare diseases and associated genes

Associated genes (1):
- MYD88 (MYD88 innate immune signal transduction adaptor): disease-causing somatic mutation(s), PMID:34667996

Disease: Primary choroidal lymphoma
Identifier: ORPHA:714046
Parent terms: is a Rare malignant neoplastic choroidal disorder
